hsa-miR-520f-3p
Homo sapiens, DIANA-TarBase v9

Targets supported by HITS-CLIP (95):
SETBP1 SLC71A1 FRMD4A RNF146 RPUSD4 GPT2 ANKRD11 BAZ2A SESN3 TAOK1 MTFR1 PHF21B GATAD2B CNOT1 ENSG00000260836 RAP1A FAM20C G3BP2 HNRNPA2B1 MRPS7 GNPDA1 ABHD2 HIF1AN BIRC6 MEF2C
PABPC1 TMCC1 NCAPH DOCK5 USP47 AFTPH ULK1 IGFBP4 BBS7 RBM26 KCNMA1 SENP5 TAOK3 SKP2 RDH10 EFEMP1 PHKA1 ENSG00000283761 USP42 KIRREL1 PTPN23 PPP4R3A UBQLN1 CEMIP2 KMT2C
SHPRH EIF4G2 EIF3A TP53BP1 ATP2B1 TMPO NSD3 THAP12 TRIP12 FANCD2 TMEM248 SREBF1 ZBTB37 TMF1 ENSG00000285635 SLC30A1 LATS1 HECTD4 VPS54 CDC25A ABRACL ARFIP1 ASTE1 IQGAP1 RHOB
PACS2 SLAIN2 SIK3 RPL27 THBS1 HERPUD1 MYRF MKRN1 THAP4 CPOX EIF4G3 ANKHD1 ANKHD1-EIF4EBP3 ATP13A2 CTDSPL2 TMEM108 DCX ATP6V0A2 LIPT1 RPS17

Targets supported by HITS-CLIP, Microarrays (4):
UHMK1, CFL2, RPIA, TMEM263

Targets supported by HITS-CLIP, Microarrays, PAR-CLIP (2):
RPS6KA4, ZHX1

Targets supported by HITS-CLIP, PAR-CLIP (15):
KAT6A, ASH1L, DYNC1H1, LARP4B, PHC3, SLC38A2, RPS6KA3, SPRED1, JAG2, ZFHX4, REV3L, CAND1, CBL, ACACA, DHX15

Targets supported by Microarrays (162):
AAGAB, ABLIM2, ABLIM3, ACTR1B, ADAM9, APPL2, ARF5, ARHGEF40, ARK2C, ARL13B, ARPC1B, ARRB1, ARSJ, BTN3A2, C12orf75, C8A, C9orf78, CABP7, CAPS, CATSPERD, CCDC74B, CCDC80, CCDC91, CD24, CD70,
CDS1, CENPF, CGB3, CHMP4C, CMTR1, CNN1, COX7B, COX7B2, CREG2, CUL7, CXCL3, CYB5R4, CYBRD1, DAZAP2, DERA, EML2, EPS8, FA2H, FAM111B, FAM170A, FAM81A, FANCD2OS, FBXO16, FUT1, FXYD5,
GALNT14, GBF1, GPR158, GPR6, GPR62, H1-3, HCFC2, HMOX1, HPRT1, HS3ST3A1, INPP5D, IZUMO2, JAKMIP1, KDM1B, KIF14, KIF23, KIF5C, KPNA5, KRT34, KRTAP4-3, LCOR, LDOC1, LHX2, LPGAT1, LRRC49,
LRRIQ3, LYPD5, MAP1B, MAP9, MFN2, MICA, MIGA1, MMP23B, MNS1, MUC1, MYB, MYO5A, NCF2, NCKAP1, NELL1, NEURL1B, NIM1K, NOL10, NR1D2, NTNG1, OBI1, OR11G2, OR7C2, PBK, PCDHB10,
PCSK2, PKIA, PLAC1, PLCB4, PLCXD3, PLPP2, PLPP3, PPP2R3A, PRKAG1, RAET1E, RBL1, RCBTB2, RDH5, RDM1, RIBC2, RIT2, RNASE4, RNF149, RNFT2, RPA4, SAMTOR, SDF2L1, SEMA3C, SEPTIN2, SERPINE1,
SLC25A23, SLFN11, SMIM2, SMYD2, SNPH, SRSF5, SSX2IP, SYNC, SYT1, TEX26, TEX261, TEX30, TFF2, TGFBI, THBD, TMEM14A, TMEM154, TMEM47, TMEM50B, TMEM9B, TMX1, TNFAIP1, TPD52, TRH, TTC8,
TUBG1, TUBG2, TVP23B, TVP23C, UBXN1, VAMP3, WASF3, WLS, ZDHHC11, ZDHHC23, ZDHHC24, ZNF182

Targets supported by Microarrays, PAR-CLIP (8):
- CALB1 (calbindin 1)
- GLTP (glycolipid transfer protein)
- CRTC2 (CREB regulated transcription coactivator 2)
- CXCL8 (C-X-C motif chemokine ligand 8)
- FYCO1 (FYVE and coiled-coil domain autophagy adaptor 1)
- GALNT3 (polypeptide N-acetylgalactosaminyltransferase 3)
- PRC1 (protein regulator of cytokinesis 1)
- GNPDA2 (glucosamine-6-phosphate deaminase 2)

Targets supported by PAR-CLIP (472):
AGRN KBTBD6 RRM2 USP6NL FBRS SLC20A1 HSPE1-MOB4 API5 THOC6 CTC1 COBL ARIH1 ZNF865 RTN4 MDM2 MYBL2 USP3 CHMP2B ESRP1 KMT2A ENC1 PPP2CA HNRNPA3 SOD1 MTF2
EMC7 PELI2 ADGRL2 TNRC6C LMBR1 ATXN2L ADORA2B CLUH CALM2 PPP1CB TBC1D20 EDARADD SERINC3 SLC16A1 SRCAP UBE2D3 PKP1 RRAGD IGF2BP2 PSMD3 TMEM161A PRICKLE1 AKAP9 PPIB RNF38
CRB3 WWTR1 TOB1 YARS1 TRPM7 CRY1 RNF213 CKS2 PCDH1 PSME4 UBAP2L POLQ SNX3 VAT1 TINAGL1 YEATS2 METTL3 TIMM44 GPN3 MAP2K3 PLEC MGA STYX CCDC86 JMJD1C
CIT HDLBP PPP1R10 PRRC2C KIF2C DUSP8 SEMA4C GARS1 LOC112694756 ZNF385A MSL1 PLK2 H4C8 WNK1 NOL6 MAU2 EIF5B CBLL1 PFN2 AEN NDST1 SPTLC2 PPP1R12A DERL2 ZNFX1
RITA1 MAPK6 GSK3A MAP2K4 CNN2 PGRMC2 SAR1B AKAP10 POLR2J3 STX3 ZFC3H1 IFRD2 ZNF304 SNRNP200 COPA PPARD LAMA4 MEF2D TXNIP RLF FHOD3 TSC22D2 CCDC6 ANKRD40 TCAIM
HECTD1 CMTM3 ROS1 INTS5 SCRIB MARK2 CDK4 ICE1 RPL36A CKAP5 PSMC2 MRPS35 KIFBP ARHGDIA DHCR24 SUPT16H ATRN NMD3 CDCP1 ACTR1A ARCN1 AGAP1 PLAGL2 MTPAP NHLRC2
BMPR2 POLD1 CPNE1 RBM25 LAMA5 NCOA7 LSR MRPS10 ZNF148 DPP8 GIGYF2 PKN2 TNPO1 CXCL5 MMP14 CSDE1 BCAP31 PLPPR2 ITPK1 BBLN PPIG GOLGB1 PPFIBP1 PPP6R3 TRIM44
COPS2 CDK18 NUP153 LRP1 KDM1A PLCG1 SEMA7A IL6 HSP90AB1 KLHL42 MED13L GABRA2 RPS29 SLC25A28 MRPS18A NAP1L4 KIF2A PRCC AP1G1 TFE3 VKORC1 GOLGA7 OTUD5 HUWE1 BAZ1B
ELOVL1 SCP2 SRPRA ZZEF1 OTUB1 MTA2 AZIN1 PCNX3 HES1 NME4 EIF1AX CUL1 BLTP1 LTBR ZNF623 SAMD4B CREBBP ST3GAL5 FERMT2 SP1 SERTAD2 PLCL2 TMEM259 DGKD UBE2Z
PLEKHB2 EPHA2 SH3RF1 MGAT4B CIZ1 HEATR1 HIPK3 MAPDA FAM168B RRM2B LAMB3 TAF6 ACTB MICB USP1 GNG12 AKT1 PPP1R18 MYH9 HNRNPM PI3 WFS1 MKI67 ATP6V1B2 GIGYF1
LUC7L INO80D ZC3H12C NUCLEOLIN MAN2A1 CDKN1B RPS24 CNOT9 UTP3 TNRC6A ICAM1 SMURF1 SAFB ZNF462 ESRP2 ATN1 KMT2D VCL ATP5MK RXRA TRIM71 ZMIZ1 IRF2 DST NUP62
ADGRV1 MRPL4 DCLRE1B PSMB2 PSMF1 CAMSAP1 PRNP MCM4 AREL1 ATL2 TADA3 DDX3X CREB1 NES MAP4K3 NPLOC4 CELF1 AP3M1 CHMP4B XRCC5 PEX26 HIF1A NMNAT3 SKI RPS27A
USP36 LRRN1 TOB2 SOX4 C8orf34 SPTBN1 ENO1 SIKE1 ACIN1 PPP2R2A SETD2 SMARCC1 CDK6 REXO1 CHORDC1 KCNJ2 RC3H2 SIPA1L1 GPR107 TCERG1 RPS11 NDUFC1 MEX3C ITPR3 UBAP1
CRKL SKIL BORCS7 SNX27 S100A4 SESN2 REEP4 GSTM3 GPR39 GPATCH8 RERE TNRC6B DKK1 RAB17 ARID4B ABL2 TRIB1 ELAVL1 RPL27A CAMK1D ACTN1 ATP2A2 SMYD5 TBC1D5 KLF16
DYRK1A MTCL2 AKT3 MPRIP FBXO28 PDPR DIAPH1 ACTG1 TGFBR2 ZCCHC24 HYOU1 CCNE1 PTAR1 NRIP1 CCNI MXRA7 ATP1A3 HIVEP1 XRCC6 CSGALNACT2 WDR77 MYCN SPTLC1 TRAP1 MATR3
PSMD2 RELA RAB12 ENSG00000258674 FLNB TBL2 DDX6 SHROOM3 EFCAB14 KCNN4 STT3B EXOC2 CHD1L NCOA3 TPGS2 PEG10 LRRC8D KHSRP PRPF8 RFX7 EAF1 TUSC3 ZNF700 CALM1 DICER1
FNDC3A MYOF PPM1A HMGA1 NFYA SON CD81 MED24 KIF1C SRF NRAS LRFN4 ANAPC2 FZD5 GRWD1 KIF9 DNAH1 KRT8 LRATD1 MSANTD4 ZBTB4 RBBP6 TNFRSF12A DLG5 BKGD
CSNK2A2 PLIN3 UQCRC1 SDF4 STK24 SLC20A2 CENPO RANBP6 LOC128125822 TRIM2 DGAT1 TMEM126A ZBTB7A RDH11 RBM12B MSANTD2 MAP4K4 SF3B3 SERPINH1 OSBPL10 ANKRD17 ZFR LAMTOR1 NAP1L1 SLC25A24
FOXM1 FGFR1OP2 STRN3 TEX10 APP VPS13A PIGA CDCA7 DPP9 POLR2J SETD7 ZNF628 SUGP2 RALGAPB MIDN PLOD2 FN1 RIF1 SLC37A3 CRK RPL18 ATOSB
